SAADR(WBbt:0005005)
Caenorhabditis elegans, WormEnrichr library Anatomic Associations WormBase 2018

Set type: genes associated with an anatomical structure

Genes (14):
acc-1, acr-15, flp-12, flp-7, grk-2, lad-2, lim-4, npr-1, pdf-1, rig-5, rig-6, sox-3, unc-17, unc-42
